# Properdin Deficiency, X-Linked

Organism: Homo sapiens
Source: Harmonizome dataset DisGeNET Gene-Disease Associations
Set type: disease
Association: gene-disease associations curated from genetic association studies
Measurement: genetic association by data aggregation from genome-wide association and other genetic association studies

Genes (11):
CASP1 IL1B ACSS2 SMN2 SMN1 CDK2 CFP ACCS TGFB1 PLA2G15 JAG1

Link: https://www.disgenet.org/browser/0/1/0/C1839454
